Organism: Homo sapiens
Source: Probes & Drugs

Targets (4):
- KDM4E (lysine demethylase 4E): biochemical pActivity 5.85
- LMNA (lamin A/C): biochemical pActivity 6.2
- MAPT (microtubule associated protein tau): biochemical pActivity 5.95
- NPC1 (NPC intracellular cholesterol transporter 1): biochemical pActivity 5.45

Compound: Suprafenacine
